Organism: Mus musculus
Source: Gene Ontology annotations
Aspect: biological process
Evidence codes: IMP mutant phenotype

Genes annotated directly (2):
- Crb1 (crumbs family member 1, photoreceptor morphogenesis associated): acts upstream of or within, IMP (part of camera-type eye photoreceptor cell development) PMID:15316081
- Prickle1 (prickle planar cell polarity protein 1): involved in, IMP PMID:19706528

GO term: establishment of bipolar cell polarity involved in cell morphogenesis
The specification and formation of bipolar intracellular organization or cell growth patterns that contribute to cell morphogenesis. Bipolar organization is the organization that is a mirror image along an axis from a plane.
Identifier: GO:0061159
Parent terms: is a establishment of bipolar cell polarity; part of cell morphogenesis
